Organism: Mus musculus
Source: miEAA, miRTarBase mature

microRNAs (17):
- mmu-miR-3065-5p
- mmu-miR-297b-5p
- mmu-miR-467f
- mmu-miR-425-5p
- mmu-miR-146b-5p
- mmu-miR-1192
- mmu-miR-495-3p
- mmu-miR-410-3p
- mmu-miR-669f-3p
- mmu-miR-146a-5p
- mmu-miR-466f-3p
- mmu-miR-466l-3p
- mmu-miR-344e-3p
- mmu-miR-1199-5p
- mmu-miR-297b-3p
- mmu-miR-362-5p
- mmu-miR-344d-3p

microRNA set: Mllt3
